Organism: Homo sapiens
Source: MSigDB 2026.2.Hs, Human Phenotype Ontology

Members (31):
ALS2, ANO3, ATN1, ATP13A2, BORCS8, C19orf12, COASY, COL6A3, ERLIN1, FUS, GNE, KMT2B, PANK2, SIGMAR1, SLC39A14, SLC6A3, SORD, SPG11, SPTLC1, SPTLC2, SYNE1, TARDBP, THAP1, TIMM8A, TOR1A,
TRMT2B, TSPOAP1, UBAP2L, UBQLN2, VPS13A, VPS16

Gene set: HP_OROMANDIBULAR_DYSTONIA
Oromandibular dystonia. A kind of focal dystonia characterized by forceful contractions of the face, jaw, and/or tongue causing difficulty in opening and closing the mouth and often affecting chewing and speech. [https://orcid.org/0000-0002-0736-9199]
Exact source: HP:0012048
